Organism: Mus musculus
Source: Gene Ontology annotations
Aspect: biological process
Evidence codes: IMP mutant phenotype

Genes annotated directly (1):
- Slc26a6 (solute carrier family 26, member 6): involved in, IMP PMID:22021714

GO term: mannitol transmembrane transport
The directed movement of mannitol across a membrane. Mannitol is the alditol derived from D-mannose by reduction of the aldehyde group.
Identifier: GO:0015797
Parent terms: is a polyol transmembrane transport; is a carbohydrate transmembrane transport
